Organism: Bos taurus
Source: Gene Ontology annotations
Aspect: cellular component
Evidence codes: ISS sequence or structural similarity

Genes annotated directly (1):
- CLU (clusterin): located in, ISS

GO term: perinuclear endoplasmic reticulum lumen
The volume enclosed by the membranes of the perinuclear endoplasmic reticulum.
Identifier: GO:0099020
Parent terms: is a endoplasmic reticulum lumen; part of perinuclear endoplasmic reticulum
